# parastrial preoptic nucleus

Organism: Mus musculus
Source: Enrichr library Allen Brain Atlas
Set type: genes expressed above or below the brain average in a brain structure
Resource: http://www.brain-map.org/

Up-regulated or higher (301):
Aamp, Adamts18, Adcy6, Aldh18a1, Ankrd1, Hap1, Apoa1, Apobec4, Ar, Arhgap27, Arid3a, Arid3b, Arvcf, Asb4, Ascl1, Ate1, Atxn1, Atxn7l3b, Avp, Baiap3, Bcap29, Blcap, Bmp10, Brd1, Btg4,
C11ORF94, C12ORF10, C16ORF52, C19ORF52, C1qtnf7, C20ORF194, C5ORF42, C7ORF43, Calcr, Camk2d, Cartpt, Cd99l2, Cdh23, Cdh4, Cdk5rap3, Cdkn2c, Ceacam20, Cebpe, Celsr3, Cep152, Chd1l, Cib2, Clk1, Clpp, Cntnap2,
Col6a2, Cop1, Coq8b, Cpne2, Cpsf4, Cpxm1, Crh, Cwh43, Cybb, Cyp17a1, Dbr1, Dcp1b, Ddx39b, Dicer1, Dlg5, Dlk1, Dock10, Dock6, Donson, Dync2h1, Dync2li1, Ecel1, Eef1b2, Eef1d, Efna5,
Eno4, Entpd1, Epm2aip1, Erg, Esr1, Esr2, Exoc3l2, Exosc7, Fads2, Fam53a, Fap, Fbp2, Fbxl18, Fbxo10, Fbxo17, Fhl1, Fkbp10, Fmo5, Frmpd2, Gabrg1, Gabrg3, Gabrq, Gad2, Gal, Galr1,
Gap43, Gfra1, Glra2, Gnai2, Gnb3, Golga5, Gpc3, Gpr101, Gpr17, Gpr22, Gprasp1, Gpx1, Gpx3, Grb10, Greb1, Grik1, Gstz1, Ngb, Hao2, Haus4, Hoxa10, Hsbp1, Hspe1, Il1b, Il1rl2,
Il36a, Itgb3, Itih3, Kcnk16, KIAA1024L, Klhdc10, Klhl21, Lhx6, Lmod3, LOC100129924, LOC102288414, LOC728392, Lrrc15, Lrrc25, Lsm14b, Ly6h, Magel2, Map6d1, Marchf7, Mcfd2, Mesd, Mest, Mettl1, MGC50722, Morn1,
Moxd1, Mpl, Mttp, Myo1a, N4bp1, N4bp2, N4bp2l1, Ndn, Ndp, Nenf, Neo1, Nipal3, Nlrc5, Nmrk1, Nmu, Nnat, Npy2r, Nrp2, Nrsn2, Nts, Nup88, Oit3, Oprk1, OR1I1, Or4k5,
Or51a7, Or8i2, Otof, Otp, Oxt, P3h3, Pak3, Pals2, Pcbp4, Pcdh17, Pcdh18, Pcdh8, Pcdhgc4, Pcyox1, Pdgfra, Pdia6, Pds5b, Pdzrn4, Pea15a, Peg10, Pex3, Pex7, Pgr, Pgrmc1, Pnoc,
Podxl2, Postn, Prdm1, Prlr, Prpsap2, Psme1, Ptbp1, Ptch1, Pyy, Rab27b, Ralb, Rbm34, Rcn1, Reg4, Rev3l, Rfc5, Rfesd, Rhbdd2, Ring1, Rpf2, Rpl10, Rpl13, Rpl3l, Rps12, Rps15,
Rps21, Rps6ka2, Rtl5, Rwdd2a, Rxfp3, S100pbp, Cd36, Scn5a, Sema4d, Sgo2a, Sh3bgrl, Sh3gl3, Shmt1, Slc12a1, Slc17a8, Slc32a1, Slc40a1, Slc45a2, Slc52a2, Snapc4, Snx31, Sorcs1, Spata19, Spcs2, Spef2,
Spint2, Srpx, Syce3, Syt4, Sytl4, Tac2, Tagln2, Tbc1d10c, Tex22, Thsd1, Tll2, Tlr8, Tlr9, Tm4sf20, Tmem179, Tmem215, Tmem229a, Tmem35a, Tmem86a, Tpo, Tra2b, Trh, Trim55, Tro, Trp53i11,
Tsr2, Txndc2, Txndc5, Ube2u, Ucn3, Unc5d, Usp27x, Usp29, Usp43, Vat1l, Wdfy4, Wdr6, Wnt16, Wsb1, Xirp2, Xpo1, Xrra1, Zbtb33, Zbtb5, Zcchc12, Zdbf2, Zfhx3, Zfp667, Zfp92, ZNF483,
Zscan20

Down-regulated or lower (300):
A1cf, Abhd16b, Abhd6, Acsm4, Actl6a, Adam2, Adgra2, Adm, Aff1, Agtpbp1, Alg1, Anapc13, Anxa1, Ap1s3, Aplnr, Apoh, Arhgap15, Arsa, Artn, Asb12, Asf1a, Asgr1, B3galt4, B3gnt4, Bcdin3d,
Bfar, Bmp15, Bpifc, Brcc3, C12ORF42, C16ORF59, C16ORF93, C17ORF64, C17ORF67, C1ORF50, C1ra, C2ORF54, C2ORF76, C3, C3ORF20, C8b, Cabp2, Ccdc89, Cd164l2, Cd69, Cd96, Cdon, Cenpw, Cftr, Chrna5,
Cib3, Ciita, Clec12b, CMTM2, Cnpy1, Cntf, Coq6, Cox10, Cpxcr1, Crisp1, Crygb, Csnk1g3, Cyb5rl, CYP2C8, Cyp39a1, Dapl1, Ddx49, Dedd2, Dhps, Dhrs7c, Dnai1, Dolk, Dsn1, Eno1, Epgn,
Erbb2, Evx2, Exoc4, F11, Fam78a, Fbxo43, Fbxo46, Fbxo48, Fbxo5, Fdxr, Fgf5, Fpr2, Frmpd1, Fsd1l, Gal3st4, Gdf9, Gfra4, Glrx2, Glrx3, Gml, Gna13, Gnmt, Gorab, Gpat2, Gpr84,
Gprc6a, Gramd2a, Gtpbp10, Gxylt2, H2bc7, Haus3, Hebp2, Helq, Heph, Hfm1, Hipk4, Hmgcll1, Hnrnpr, Hoxd12, Hsd17b14, Hsh2d, Hspb6, Hspbap1, Idi1, Il5ra, Ipo11, Ipp, Iqub, Irag2, Itih1,
Itih4, Izumo1r, Kcnn1, Kcnu1, KIAA0586, KIAA0825, Kif13b, Kif1c, Krt25, Krt36, Krt7, Larp6, Lim2, LOC101928761, Loxl2, Lrguk, Lrrc14b, Lyl1, Mad2l1bp, Mageb18, Mageb5, Manba, Matn3, Mbd1, Mcm9,
Mcts1, Mdfic, Med22, Mepe, Mex3a, Mlx, Mlxipl, Mob3a, Morn5, Mreg, Mrps2, Mtfr1, Mycbp, Napepld, Napsa, Nfic, Nkap, Nlrp12, Nme8, Nop10, Notum, Npm3, Nrn1l, Nuak2, Ocstamp,
Olig3, Or10j5, Or13d1, OR3A3, Or6a2, Or8d4, Ostn, Otc, Oxnad1, P2ry1, P4ha3, Parp10, pc, Pcdh9, Pcdhb16, Pde6c, Pear1, Pggt1b, Phlda2, Phpt1, Pin1, Pklr, Pla1a, Pla2g2d, Pno1,
Rpa2, Polr1b, Pou1f1, Pparg, Ppie, Prdx4, Prss38, Psd4, Ptcd3, Ptgis, Rab11a, Rab2b, Rab34, Rabl3, Rara, Rbpj, REG1A, Rgs6, Rhobtb1, Rhoh, Ribc1, Ripply2, Rnf185, Rp1, Rtn4rl2, Rwdd4a,
Satl1, Scel, Scfd1, Scfd2, Sclt1, Scx, Sec16b, Sec23a, Selenov, Serpind1, Sgsh, Sh2d1a, Sh2d4a, Siah2, Siah3, Sirt6, Slc25a37, Slc25a46, Slc29a2, Slc30a3, Slc34a3, Slc6a8, Slco4a1, Slu7, Smpdl3b,
Sox15, Spam1, Stk31, Stx18, Supt7l, Tada2a, Tbc1d2, Tbc1d22a, Tbc1d2b, Tcaf2, Tcf23, Tecrl, Telo2, Tex101, Tigd5, Tmem126b, Tmem139, Tmem184c, Tmem208, Tmem221, Tmem231, Tmem87a, Tmigd1, Tmprss11f, Tmprss6,
Tomm40l, Tph1, Ttc22, Ttc23l, Tubd1, Ubac1, Ube2f, Ubqln3, Ubxn8, Utp14a, Vma12, Vps18, Vti1a, Wdr44, Ythdf1, Zbtb48, Zcchc4, Zfp354a, Zfp69, Zfp800, ZNF174, ZNF175, ZNF627, Zscan30
